cartilage morphogenesis
Mus musculus, Gene Ontology annotations

The process in which the anatomical structures of cartilage are generated and organized.

Identifier: GO:0060536
Parent terms: is a animal organ morphogenesis; is a tissue morphogenesis; part of cartilage development
Child terms with annotated genes: growth plate cartilage morphogenesis (4); trachea cartilage morphogenesis (4)
Aspect: biological process
Evidence codes: IGI genetic interaction; IMP mutant phenotype

Genes annotated directly (7):
- Hand1 (heart and neural crest derivatives expressed 1): acts upstream of or within, IGI with Hand2 PMID:17764670
- Hand2 (heart and neural crest derivatives expressed 2): acts upstream of or within, IGI with Hand1 PMID:17764670
- Hoxa5 (homeobox A5): acts upstream of or within, IMP PMID:9441679
- Mef2c (myocyte enhancer factor 2C): acts upstream of or within, IMP PMID:17420000
- Msx1 (msh homeobox 1): acts upstream of or within, IMP PMID:12489152
- Snai1 (snail family zinc finger 1): acts upstream of or within, IGI with Snai2 PMID:17376812
- Snai2 (snail family zinc finger 2): acts upstream of or within, IGI with Snai1 PMID:17376812

Further genes annotated to more specific terms (7):
Gusb, Lrp6, Matn1, Rspo2, Stc1, Tlr4, Wnt7b
